MAP1A (Homo sapiens): relations recorded in MSigDB transcription factor motif sets

MAP1A has its expression controlled by E2F1; E4F1; EGR1; EGR2; EGR3; ESR1; ESRRA; JUN; MEF2A; MEIS1; MYOD1; MYOG; NF1; NFE2; NFE2L1; NHLH1; NR1H4; PAX2; PAX3; PAX4; REPIN1; RFX1; RREB1; SP1; SP3.
MAP1A has its expression controlled by SPZ1; SREBF1; SRF; TAL1; TCF3; TCF4; TFCP2; ZEB1; ZIC1; ZIC2; ZIC3; ZNF384.